iModulon: Phosphate-2 iModulon
Species: Escherichia coli K-12 MG1655
Database: iModulonDB, dataset precise1k
Regulator: PhoB
Function: Inorganic phosphate sensing, transport, and production
Category: Uncharacterized
Overlap with the known regulon: precision 90%, recall 38%
Method: independent component analysis of an RNA expression compendium
Expression variance explained: 0.10%

Member genes:
- phoE (b0241): outer membrane porin PhoE [Cell wall/membrane/envelope biogenesis]
- phoA (b0383): alkaline phosphatase [Inorganic ion transport and metabolism]
- psiF (b0384): PsiF family protein [Function unknown]
- phoR (b0400): sensory histidine kinase PhoR [Signal transduction mechanisms]
- ugpA (b3452): sn-glycerol 3-phosphate ABC transporter membrane subunit UgpA [Carbohydrate transport and metabolism]
- ugpB (b3453): sn-glycerol 3-phosphate ABC transporter periplasmic binding protein [Inorganic ion transport and metabolism]
- waaH (b3615): UDP-glucuronate:LPS(HepIII) glycosyltransferase [Function unknown]
- tpiA (b3919): triose-phosphate isomerase [Nucleotide transport and metabolism]
- phnN (b4094): ribose 1,5-bisphosphate phosphokinase [Nucleotide transport and metabolism]
- phnM (b4095): RPnTP hydrolase [Inorganic ion transport and metabolism]
- phnL (b4096): methylphosphonate degradation complex subunit PhnL [Inorganic ion transport and metabolism]
- phnK (b4097): carbon-phosphorus lyase subunit PhnK [Inorganic ion transport and metabolism]
- phnJ (b4098): carbon-phosphorus lyase core complex subunit PhnJ [Coenzyme transport and metabolism]
- phnI (b4099): carbon-phosphorus lyase core complex subunit PhnI [Inorganic ion transport and metabolism]
- phnH (b4100): carbon-phosphorus lyase core complex subunit PhnH [Inorganic ion transport and metabolism]
- phnG (b4101): carbon-phosphorus lyase core complex subunit PhnG [Inorganic ion transport and metabolism]
- phnF (b4102): putative transcriptional regulator PhnF [Transcription]
- phnD (b4105): phosphonate ABC transporter periplasmic binding protein [Inorganic ion transport and metabolism]
- phnC (b4106): phosphonate ABC transporter ATP binding subunit [Inorganic ion transport and metabolism]
- phnE (b4583): phosphonate ABC transporter membrane subunit [Inorganic ion transport and metabolism]
